Organism: Xenopus tropicalis
Source: Alliance of Genome Resources disease annotations
Evidence codes: IEA electronic annotation

Associated genes (1):
- spint2 (serine peptidase inhibitor, Kunitz type, 2): implicated via orthology, IEA based on SPINT2 (Hsa)

Disease: congenital secretory sodium diarrhea 3
A secretory diarrhea that has material basis in homozygous or compound heterozygous mutation in the SPINT2 gene on chromosome 19q13.
Identifier: DOID:0060781
Synonyms: congenital secretory sodium diarrhea 3, syndromic; congenital secretory sodium diarrhea 3, with or without other congenital anomalies; congenital secretory sodium diarrhoea 3; congenital secretory sodium diarrhoea 3 syndromic; congenital secretory sodium diarrhoea 3 with or without other congenital anomalies; congenital sodium diarrhea
Parent terms: is a secretory diarrhea; is a autosomal recessive disease; is a congenital diarrhea; is a inherited metabolic disorder; is a Multiple Abnormalities
